Relations of Homo sapiens CAPN3 in curated interaction databases, through Pathway Commons

CAPN3 interacts with AMOT (IntAct/BioGRID) [PMID 23414517]; BYSL (IntAct) [PMID 32296183]; C1QTNF9 (IntAct/BioGRID) [PMID 23414517]; CASP6 (IntAct) [PMID 32814053]; CCDC102B (IntAct/BioGRID) [PMID 32296183]; CEP76 (BioGRID) [PMID 26871637]; CHAT (IntAct) [PMID 32814053]; CMYA5 (IntAct/BioGRID) [PMID 23414517]; CRYAB (IntAct/BioGRID) [PMID 23414517]; DYSF (HPRD) [PMID 15827562]; EHHADH (IntAct) [PMID 32296183]; EXOC8 (IntAct/BioGRID) [PMID 32296183]; FGFR3 (IntAct) [PMID 32814053]; FLNC (BioGRID/HPRD) [PMID 14506720]; FNDC3B (IntAct/BioGRID) [PMID 23414517]; FXR1 (IntAct/BioGRID) [PMID 21653829]; GSN (IntAct) [PMID 32814053]; GTPBP3 (IntAct/BioGRID) [PMID 32296183]; H3-4 (IntAct/BioGRID) [PMID 30021884]; HSP90B2P (BioGRID) [PMID 33961781]; KANK2 (IntAct/BioGRID) [PMID 32296183]; LAMP2 (IntAct) [PMID 32814053]; MAP1LC3C (IntAct/BioGRID) [PMID 32296183]; MMP2 (IntAct/BioGRID) [PMID 23414517]; MYBPC1 (IntAct/BioGRID) [PMID 23414517].
CAPN3 interacts with MYBPH (IntAct/BioGRID) [PMID 23414517]; NECAB2 (BioGRID/HPRD) [PMID 16189514]; NTAQ1 (IntAct/BioGRID) [PMID 25416956, 32296183]; OSGIN1 (IntAct/BioGRID) [PMID 25416956, 31515488]; POMP (IntAct/BioGRID) [PMID 23414517]; PREPL (IntAct/BioGRID) [PMID 23414517]; PRPF40A (IntAct) [PMID 32814053]; PSMA3 (BioGRID) [PMID 30009671]; PSMC3 (IntAct/BioGRID) [PMID 23414517]; PSMD1 (IntAct/BioGRID) [PMID 23414517]; RAN (IntAct) [PMID 32814053]; RNF167 (IntAct/BioGRID) [PMID 23414517]; RUFY3 (IntAct/BioGRID) [PMID 32296183]; SH3GLB1 (IntAct) [PMID 32814053]; TFCP2 (IntAct/BioGRID) [PMID 26871637]; TRIM54 (IntAct) [PMID 31391242]; TRIM55 (BioGRID) [PMID 31391242]; TRIM63 (IntAct/BioGRID) [PMID 31391242]; TTN (IntAct/BioGRID/HPRD) [PMID 8537379, 9642272, 20860623, 23414517]; UBE3A (IntAct/BioGRID) [PMID 21653829]; UBQLN1 (IntAct) [PMID 32814053]; VEZF1 (IntAct) [PMID 32296183]; YARS2 (BioGRID) [PMID 26344197]; YWHAQ (HPRD) [PMID 15324660]; ZNF410 (IntAct) [PMID 32296183].